Regulator: Zbtb33 (zinc finger and BTB domain containing 33)
Species: Mus musculus
Database: RegNetwork

Targets (5):
Ctcf Ctnnd1 Foxp3 Rnf2 Zbtb33
